Hypersexuality State
Homo sapiens, Harmonizome dataset DisGeNET Gene-Disease Associations

Link: https://www.disgenet.org/browser/0/1/0/C0312420
Set type: disease
Association: gene-disease associations curated from genetic association studies
Measurement: genetic association by data aggregation from genome-wide association and other genetic association studies

Genes (8):
ATP7B, AVP, AVPR1A, CSH1, CSH2, ERCC6, GRN, NAGLU
